FN1 (Homo sapiens): relations recorded in curated interaction databases (part 2 of 2)

FN1 interacts with MMP9 (IntAct/BioGRID/HPRD) [PMID 11134254, 28514442, 33961781]; MOCOS (HPRD) [PMID 15174051]; MPP1 (IntAct/BioGRID) [PMID 19738201]; MRPL13 (IntAct/BioGRID) [PMID 19738201]; MRPS23 (IntAct/BioGRID) [PMID 19738201]; MRPS28 (IntAct/BioGRID) [PMID 19738201]; MRPS34 (IntAct/BioGRID) [PMID 19738201]; MRPS6 (IntAct) [PMID 19738201]; MRTO4 (IntAct/BioGRID) [PMID 19738201]; MSN (IntAct/BioGRID) [PMID 19738201]; MT-CO2 (IntAct/BioGRID) [PMID 19738201]; MTDH (BioGRID) [PMID 22199357]; MTNR1A (IntAct/BioGRID) [PMID 26514267]; MYC (IntAct/BioGRID) [PMID 21150319, 29467282, 35013218]; MYH10 (IntAct/BioGRID) [PMID 19738201]; MYH9 (IntAct/BioGRID) [PMID 19738201, 23750785]; MYL1 (BioGRID) [PMID 19738201]; MYL12B (IntAct) [PMID 19738201]; MYL4 (IntAct/BioGRID/HPRD) [PMID 15174051, 19738201]; MYL6 (IntAct/BioGRID) [PMID 19738201]; MYOC (BioGRID/HPRD) [PMID 11773026]; NAA15 (IntAct/BioGRID) [PMID 19738201]; NACA (IntAct/BioGRID) [PMID 19738201]; NAPA (IntAct/BioGRID) [PMID 19738201]; NAPG (IntAct/BioGRID) [PMID 19738201].
FN1 interacts with NARS1 (IntAct/BioGRID) [PMID 19738201]; NAT10 (IntAct/BioGRID) [PMID 19738201]; NCBP1 (IntAct/BioGRID) [PMID 19738201]; NCL (IntAct/BioGRID) [PMID 19738201]; NCOA3 (HPRD) [PMID 15174051]; NDUFA2 (IntAct/BioGRID) [PMID 19738201]; NDUFA5 (IntAct/BioGRID) [PMID 19738201]; NDUFA9 (IntAct/BioGRID) [PMID 19738201]; NDUFS3 (IntAct/BioGRID) [PMID 19738201]; NDUFV2 (IntAct/BioGRID) [PMID 19738201]; NECAP2 (IntAct/BioGRID) [PMID 19738201]; NHP2 (IntAct/BioGRID) [PMID 19738201]; NLRC4 (HPRD) [PMID 15174051]; NLRP1 (HPRD) [PMID 15174051]; NONO (BioGRID) [PMID 19738201]; NOP58 (IntAct/BioGRID) [PMID 19738201]; NPHS1 (HPRD) [PMID 15174051]; NPM1 (IntAct/BioGRID) [PMID 19738201, 21988832]; NPM2 (HPRD) [PMID 7559467]; NPTXR (BioGRID) [PMID 33961781]; NQO1 (BioGRID) [PMID 19738201]; NR0B2 (BioGRID) [PMID 21988832]; NT5E (HPRD) [PMID 9361795]; NTPCR (BioGRID) [PMID 19738201]; NUDT21 (BioGRID) [PMID 19738201].
FN1 interacts with NUP155 (IntAct/BioGRID) [PMID 19738201]; NUP205 (IntAct/BioGRID) [PMID 19738201]; NUP210 (IntAct/BioGRID) [PMID 19738201]; OBSL1 (HPRD) [PMID 15174051]; OLA1 (IntAct/BioGRID) [PMID 19738201]; OR2T6 (HPRD) [PMID 15174051]; OR3A2 (HPRD) [PMID 15174051]; OR5H6 (HPRD) [PMID 15174051]; OR8D2 (HPRD) [PMID 15174051]; PA2G4 (IntAct/BioGRID) [PMID 19738201]; PABPC1 (BioGRID) [PMID 19738201]; PABPC4 (BioGRID) [PMID 19738201]; PAFAH1B1 (BioGRID) [PMID 37689310]; PAFAH1B2 (IntAct/BioGRID) [PMID 19738201]; PAICS (IntAct/BioGRID) [PMID 19738201]; PALB2 (HPRD) [PMID 15174051]; PAPPA (HPRD) [PMID 15174051]; PARP1 (BioGRID) [PMID 19738201]; PCBP1 (BioGRID) [PMID 19738201]; PCBP2 (BioGRID) [PMID 19738201]; PCDH1 (HPRD) [PMID 15174051]; PCED1B (HPRD) [PMID 15174051]; PCMT1 (BioGRID) [PMID 19738201]; PCNA (IntAct/BioGRID) [PMID 19738201]; PDAP1 (IntAct/BioGRID) [PMID 19738201].
FN1 interacts with PDCD10 (IntAct/BioGRID) [PMID 19738201]; PDCD5 (IntAct/BioGRID) [PMID 19738201]; PDCD6 (BioGRID) [PMID 19738201]; PDE4B (HPRD) [PMID 15174051]; PDGFA (IntAct/DIP) [PMID 19966216]; PDHB (IntAct/BioGRID) [PMID 19738201]; PDIA6 (IntAct/BioGRID) [PMID 19738201]; PDLIM5 (IntAct/BioGRID) [PMID 19738201]; PDZRN4 (HPRD) [PMID 15174051]; PECAM1 (HPRD) [PMID 11149921]; PEG3 (HPRD) [PMID 15174051]; PELI2 (BioGRID) [PMID 21988832]; PELP1 (IntAct/BioGRID) [PMID 19738201]; PF4V1 (HPRD) [PMID 15174051]; PFKL (IntAct/BioGRID) [PMID 19738201]; PFKP (IntAct/BioGRID) [PMID 19738201]; PFN1 (BioGRID) [PMID 19738201]; PGAM5 (IntAct/BioGRID) [PMID 19738201]; PGK1 (IntAct/BioGRID) [PMID 19738201]; PHB1 (IntAct/BioGRID) [PMID 19738201]; PHB2 (BioGRID) [PMID 19738201]; PHC1 (BioGRID) [PMID 33961781]; PHGDH (IntAct/BioGRID) [PMID 19738201]; PI4KA (IntAct/BioGRID) [PMID 19738201]; PICALM (IntAct/BioGRID) [PMID 19738201].
FN1 interacts with PKD1 (BioGRID/HPRD) [PMID 11752017]; PKM (IntAct/BioGRID) [PMID 19738201]; PLA2G4F (HPRD) [PMID 15174051]; PLAG1 (HPRD) [PMID 15174051]; PLAT (BioGRID) [PMID 8360181]; PLEC (BioGRID) [PMID 19738201]; PLG (BioGRID) [PMID 8360181]; PML (BioGRID) [PMID 21988832]; POLR1C (IntAct/BioGRID) [PMID 19738201]; POLR2C (IntAct/BioGRID) [PMID 19738201]; POLR3G (HPRD) [PMID 15174051]; POU6F2 (HPRD) [PMID 15174051]; PPA1 (BioGRID) [PMID 19738201]; PPBP (HPRD) [PMID 15174051]; PPIA (BioGRID) [PMID 19738201]; PPIAP22 (BioGRID) [PMID 19738201]; PPID (IntAct/BioGRID) [PMID 19738201]; PPIH (BioGRID) [PMID 19738201]; PPIL1 (BioGRID) [PMID 19738201]; PPP1CA (IntAct/BioGRID) [PMID 19738201]; PPP2CA (IntAct/BioGRID) [PMID 19738201]; PPP2R1A (IntAct/BioGRID) [PMID 19738201]; PPP2R2B (BioGRID) [PMID 33961781]; PRDX1 (BioGRID) [PMID 19738201]; PRDX2 (BioGRID) [PMID 19738201].
FN1 interacts with PRDX3 (IntAct/BioGRID) [PMID 19738201]; PRDX6 (IntAct/BioGRID) [PMID 19738201]; PRELP (HPRD) [PMID 11847210]; PRG4 (HPRD) [PMID 15174051]; PRKCB (IntAct/BioGRID) [PMID 19738201]; PRKDC (BioGRID) [PMID 19738201]; PRMT1 (IntAct/BioGRID) [PMID 19738201]; PRMT5 (IntAct/BioGRID) [PMID 19738201]; PRPF19 (IntAct/BioGRID) [PMID 19738201]; PRPF4 (IntAct/BioGRID) [PMID 19738201]; PRPF40A (BIND/HPRD) [PMID 15231748]; PRPF8 (BioGRID) [PMID 19738201]; PRPS2 (IntAct/BioGRID) [PMID 19738201]; PRSS2 (IntAct/BioGRID) [PMID 28514442]; PRSS3 (HPRD) [PMID 15174051]; PSMA2 (IntAct/BioGRID) [PMID 19738201]; PSMA5 (IntAct/BioGRID) [PMID 19738201]; PSMA6 (IntAct/BioGRID) [PMID 19738201]; PSMA7 (BioGRID) [PMID 19738201]; PSMB1 (IntAct/BioGRID) [PMID 19738201]; PSMB2 (IntAct/BioGRID) [PMID 19738201]; PSMB3 (IntAct/BioGRID) [PMID 19738201]; PSMB5 (IntAct/BioGRID) [PMID 19738201]; PSMC6 (IntAct/BioGRID) [PMID 19738201]; PSMD11 (IntAct/BioGRID) [PMID 19738201].
FN1 interacts with PSMD13 (IntAct/BioGRID) [PMID 19738201]; PSMD5 (BioGRID) [PMID 19738201]; PSMG1 (IntAct/BioGRID) [PMID 19738201]; PSMG2 (IntAct/BioGRID) [PMID 19738201]; PTBP1 (BioGRID) [PMID 19738201]; PTGES3 (IntAct/BioGRID) [PMID 19738201]; PTPN5 (HPRD) [PMID 15174051]; PTPRCAP (BioGRID) [PMID 19738201]; PUF60 (IntAct/BioGRID) [PMID 19738201]; PVR (BioGRID) [PMID 23750785]; PXN (BIND/IntAct/BioGRID) [PMID 15163412, 19738201, 21985969]; QARS1 (IntAct/BioGRID) [PMID 19738201]; QDPR (HPRD) [PMID 15174051]; QKI (IntAct/BioGRID) [PMID 19738201]; QTRT2 (HPRD) [PMID 15174051]; RAB10 (IntAct/BioGRID) [PMID 19738201]; RAB11A (BioGRID) [PMID 19738201]; RAB11B (IntAct) [PMID 19738201]; RAB35 (IntAct/BioGRID) [PMID 19738201]; RAB5C (IntAct/BioGRID) [PMID 19738201]; RAB7A (IntAct/BioGRID) [PMID 19738201]; RABEPK (HPRD) [PMID 15174051]; RAC1 (IntAct/BioGRID) [PMID 19738201]; RACK1 (BioGRID) [PMID 19738201]; RAE1 (IntAct/BioGRID) [PMID 19738201].
FN1 interacts with RAF1 (BioGRID) [PMID 36244648]; RALY (IntAct/BioGRID) [PMID 19738201]; RAN (BioGRID) [PMID 19738201]; RANBP1 (BioGRID) [PMID 19738201]; RANBP2 (HPRD) [PMID 15174051]; RANBP3 (HPRD) [PMID 15174051]; RAP1B (IntAct/BioGRID) [PMID 19738201]; RAP2B (IntAct/BioGRID) [PMID 19738201]; RARA (BioGRID) [PMID 19738201, 21988832]; RAVER1 (BioGRID) [PMID 19738201]; RBBP4 (IntAct/BioGRID) [PMID 19738201]; RBL1 (BioGRID) [PMID 21988832]; RBM12 (IntAct/BioGRID) [PMID 19738201]; RBM14 (BioGRID) [PMID 19738201]; RBM3 (BioGRID) [PMID 19738201]; RBM4 (BioGRID) [PMID 19738201]; RBMX (BioGRID) [PMID 19738201]; RCC1 (IntAct/BioGRID) [PMID 19738201]; RCC2 (IntAct/BioGRID) [PMID 19738201]; RDH11 (BioGRID) [PMID 33961781]; REG3A (BioGRID/HPRD) [PMID 8997243]; RESF1 (HPRD) [PMID 15174051]; RFC4 (BioGRID) [PMID 19738201]; RHBDD1 (BioGRID) [PMID 33961781]; RLF (HPRD) [PMID 15174051].
FN1 interacts with RNF123 (BioGRID) [PMID 29676528]; RNH1 (IntAct/BioGRID) [PMID 19738201]; RPA1 (IntAct/BioGRID) [PMID 19738201]; RPA2 (IntAct/BioGRID) [PMID 19738201]; RPL10 (BioGRID) [PMID 19738201]; RPL10A (IntAct/BioGRID) [PMID 19738201]; RPL11 (BioGRID) [PMID 19738201]; RPL12 (IntAct/BioGRID) [PMID 19738201]; RPL13 (BioGRID) [PMID 19738201]; RPL13A (IntAct/BioGRID) [PMID 19738201]; RPL14 (IntAct/BioGRID) [PMID 19738201]; RPL15 (IntAct/BioGRID) [PMID 19738201]; RPL17 (BioGRID) [PMID 19738201]; RPL18 (BioGRID) [PMID 19738201]; RPL21 (IntAct/BioGRID) [PMID 19738201]; RPL22 (BioGRID) [PMID 19738201]; RPL23 (BioGRID) [PMID 19738201]; RPL23A (IntAct/BioGRID) [PMID 19738201]; RPL23AP42 (BioGRID) [PMID 19738201]; RPL24 (IntAct/BioGRID) [PMID 19738201]; RPL26 (BioGRID) [PMID 19738201]; RPL27A (IntAct/BioGRID) [PMID 19738201]; RPL28 (IntAct/BioGRID) [PMID 19738201]; RPL29 (IntAct/BioGRID) [PMID 19738201]; RPL3 (BioGRID) [PMID 19738201].
FN1 interacts with RPL30 (BioGRID) [PMID 19738201]; RPL31 (IntAct/BioGRID) [PMID 19738201]; RPL35 (IntAct/BioGRID) [PMID 19738201]; RPL36 (IntAct/BioGRID) [PMID 19738201]; RPL4 (IntAct/BioGRID) [PMID 19738201]; RPL5 (IntAct/BioGRID) [PMID 19738201]; RPL6 (IntAct/BioGRID) [PMID 19738201]; RPL7 (IntAct/BioGRID) [PMID 19738201]; RPL7A (BioGRID) [PMID 19738201]; RPL8 (IntAct/BioGRID) [PMID 19738201]; RPL9 (BioGRID) [PMID 19738201]; RPL9P7 (BioGRID) [PMID 19738201]; RPL9P8 (BioGRID) [PMID 19738201]; RPLP0 (BioGRID) [PMID 19738201]; RPLP2 (IntAct/BioGRID) [PMID 19738201]; RPN1 (IntAct/BioGRID) [PMID 19738201]; RPS10 (IntAct/BioGRID) [PMID 19738201]; RPS11 (BioGRID) [PMID 19738201]; RPS12 (BioGRID) [PMID 19738201]; RPS13 (BioGRID) [PMID 19738201]; RPS14 (BioGRID) [PMID 19738201]; RPS15 (IntAct/BioGRID) [PMID 19738201]; RPS15A (BioGRID) [PMID 19738201]; RPS16 (IntAct/BioGRID) [PMID 19738201]; RPS17 (BioGRID) [PMID 19738201].
FN1 interacts with RPS18 (BioGRID) [PMID 19738201]; RPS19 (BioGRID) [PMID 19738201]; RPS2 (BioGRID) [PMID 19738201]; RPS20 (BioGRID) [PMID 19738201]; RPS21 (BioGRID) [PMID 19738201]; RPS23 (IntAct/BioGRID) [PMID 19738201]; RPS24 (IntAct/BioGRID) [PMID 19738201]; RPS25 (IntAct/BioGRID) [PMID 19738201]; RPS26 (IntAct/BioGRID) [PMID 19738201]; RPS27 (BioGRID) [PMID 19738201]; RPS27A (BioGRID) [PMID 19738201]; RPS28 (BioGRID) [PMID 19738201]; RPS3 (BioGRID) [PMID 19738201]; RPS3A (BioGRID) [PMID 19738201]; RPS4X (BioGRID) [PMID 19738201]; RPS5 (BioGRID) [PMID 19738201]; RPS6 (BioGRID) [PMID 19738201]; RPS6KA5 (BioGRID) [PMID 21988832]; RPS7 (IntAct/BioGRID) [PMID 19738201]; RPS8 (BioGRID) [PMID 19738201]; RPS9 (BioGRID) [PMID 19738201]; RPSA (BioGRID) [PMID 19738201]; RSL1D1 (BioGRID) [PMID 19738201]; RSPH1 (IntAct) [PMID 35914814]; RSU1 (IntAct/BioGRID) [PMID 19738201].
FN1 interacts with RTCB (IntAct/BioGRID) [PMID 19738201]; RTRAF (IntAct/BioGRID) [PMID 19738201]; RUNX1 (HPRD) [PMID 15174051]; RUVBL2 (IntAct/BioGRID) [PMID 19738201]; RYBP (IntAct) [PMID 34316702]; RYR1 (HPRD) [PMID 15174051]; RYR2 (HPRD) [PMID 15174051]; SACS (HPRD) [PMID 15174051]; SAFB2 (HPRD) [PMID 15174051]; SAR1A (IntAct/BioGRID) [PMID 19738201]; SARNP (BioGRID) [PMID 19738201]; SCAF1 (HPRD) [PMID 15174051]; SCGB1A1 (IntAct/HPRD) [PMID 10470078, 18243143]; SCGB2A2 (BioGRID) [PMID 33961781]; SCN5A (HPRD) [PMID 15174051]; SCRIB (IntAct/BioGRID) [PMID 19738201]; SDC2 (BioGRID/HPRD) [PMID 10772816]; SDHA (BioGRID) [PMID 19738201]; SEC22B (IntAct/BioGRID) [PMID 19738201]; SEC23A (BioGRID) [PMID 33961781]; SEC23B (IntAct/BioGRID) [PMID 19738201]; SEC24C (IntAct/BioGRID) [PMID 19738201]; SEC61B (IntAct/BioGRID/HPRD) [PMID 15174051, 19738201]; SEMA6C (HPRD) [PMID 15174051]; SEPTIN2 (IntAct/BioGRID) [PMID 19738201].
FN1 interacts with SEPTIN9 (IntAct/BioGRID) [PMID 19738201]; SERPINA1 (BioGRID) [PMID 23750785]; SERPINA4 (BioGRID) [PMID 23750785]; SERPINA5 (IntAct) [PMID 24388360]; SERPINA6 (BioGRID) [PMID 23750785]; SERPINA7 (BioGRID) [PMID 23750785]; SERPIND1 (HPRD) [PMID 15174051]; SERPINF2 (BioGRID) [PMID 23750785]; SERPING1 (HPRD) [PMID 15174051]; SERTAD3 (HPRD) [PMID 15174051]; SET (IntAct/BioGRID) [PMID 19738201]; SETX (HPRD) [PMID 15174051]; SF1 (IntAct/BioGRID) [PMID 19738201]; SF3A3 (IntAct/BioGRID) [PMID 19738201]; SF3B1 (IntAct/BioGRID) [PMID 19738201]; SF3B6 (IntAct/BioGRID) [PMID 19738201]; SFPQ (BioGRID) [PMID 19738201]; SFRP2 (BIND/HPRD) [PMID 14709558]; SGCA (IntAct/BioGRID) [PMID 23414517]; SGO2 (HPRD) [PMID 15174051]; SH3BP5 (HPRD) [PMID 15174051]; SH3GLB1 (IntAct/BioGRID) [PMID 23414517]; SIPA1 (IntAct/BioGRID) [PMID 19738201]; SIRT7 (BioGRID) [PMID 22586326]; SKIL (BIND/HPRD) [PMID 15231748].
FN1 interacts with SLA2 (HPRD) [PMID 15174051]; SLC1A5 (HPRD) [PMID 15174051]; SLC25A1 (IntAct/BioGRID) [PMID 19738201]; SLC25A13 (HPRD) [PMID 15174051]; SLC25A5 (BioGRID) [PMID 19738201]; SLC3A2 (IntAct/BioGRID) [PMID 19738201]; SLC5A3 (BioGRID) [PMID 19738201]; SLC9A8 (HPRD) [PMID 15174051]; SMAD4 (BIND/BioGRID/HPRD) [PMID 15231748, 21988832]; SMAD9 (BIND/HPRD) [PMID 15231748]; SMAP2 (IntAct/BioGRID) [PMID 19738201]; SMCHD1 (IntAct/BioGRID) [PMID 19738201]; SNAP23 (IntAct/BioGRID) [PMID 19738201]; SND1 (IntAct/BioGRID) [PMID 19738201]; SNRNP200 (BioGRID) [PMID 19738201]; SNRNP70 (IntAct/BioGRID) [PMID 19738201]; SNRPA (IntAct/BioGRID) [PMID 19738201]; SNRPB (IntAct/BioGRID) [PMID 19738201]; SNRPD1 (BioGRID) [PMID 19738201]; SNRPD2 (BioGRID) [PMID 19738201]; SNRPD3 (IntAct/BioGRID) [PMID 19738201]; SNRPE (IntAct/BioGRID) [PMID 19738201]; SNRPF (BioGRID) [PMID 19738201]; SNU13 (IntAct/BioGRID) [PMID 19738201]; SNX15 (BioGRID) [PMID 19738201].
FN1 interacts with SORBS3 (HPRD) [PMID 15174051]; SPARC (HPRD) [PMID 2745554]; SPAST (HPRD) [PMID 15174051]; SPATA31A7 (HPRD) [PMID 15174051]; SPP1 (HPRD) [PMID 12527107]; SPTBN1 (IntAct/BioGRID) [PMID 19738201]; SQSTM1 (BioGRID) [PMID 30581152]; SRI (IntAct/BioGRID) [PMID 19738201]; SRM (BioGRID) [PMID 19738201]; SRP14 (IntAct/BioGRID) [PMID 19738201]; SRSF1 (IntAct/BioGRID) [PMID 19738201]; SRSF3 (IntAct/BioGRID) [PMID 19738201]; SRSF9 (IntAct/BioGRID) [PMID 19738201]; SSB (IntAct/BioGRID) [PMID 19738201]; SSBP1 (IntAct/BioGRID) [PMID 19738201]; ST13 (IntAct/BioGRID/HPRD) [PMID 15174051, 19738201]; STAB1 (IntAct) [PMID 34968453]; STAT5A (BioGRID) [PMID 21988832]; STIP1 (IntAct/BioGRID) [PMID 19738201]; STMN1 (BioGRID) [PMID 19738201]; STOM (IntAct/BioGRID) [PMID 19738201]; STON2 (IntAct/BioGRID) [PMID 19738201]; STX4 (IntAct/BioGRID) [PMID 19738201]; STXBP3 (IntAct/BioGRID) [PMID 19738201]; SUB1 (IntAct/BioGRID) [PMID 19738201].
FN1 interacts with SUPT5H (IntAct/BioGRID) [PMID 19738201]; SYMPK (IntAct/BioGRID) [PMID 26496610]; SYNCRIP (IntAct/BioGRID) [PMID 19738201]; TAB1 (BioGRID) [PMID 21988832]; TAB2 (BioGRID) [PMID 21988832]; TAC1 (HPRD) [PMID 11342427]; TAFA4 (IntAct/BioGRID) [PMID 28514442, 33961781]; TAGLN2 (BioGRID) [PMID 19738201]; TARDBP (BioGRID) [PMID 19738201]; TARS1 (IntAct/BioGRID) [PMID 19738201]; TCERG1 (BioGRID) [PMID 19738201]; TCF7 (BioGRID) [PMID 33961781]; TCP1 (BioGRID) [PMID 19738201]; TEAD4 (IntAct/BioGRID) [PMID 26186194, 28514442, 33961781]; TF (IntAct/BioGRID/HPRD) [PMID 15174051, 23750785]; TFAM (IntAct/BioGRID) [PMID 19738201]; TFAP2C (IntAct) [PMID 24835590]; TFRC (IntAct/BioGRID) [PMID 19738201]; TGFBI (BioGRID/HPRD) [PMID 11867580, 12034705]; TGM2 (IntAct/DIP/BioGRID/HPRD) [PMID 11278623, 11829448, 19738201, 20080707, 21368175, 22442151 and 1 more]; THBS1 (IntAct/BioGRID/HPRD) [PMID 11773026, 12527107, 18042364, 19542224]; THRAP3 (HPRD) [PMID 15174051]; TIA1 (BioGRID) [PMID 19738201]; TIAL1 (BioGRID) [PMID 19738201]; TIAM1 (HPRD) [PMID 15174051].
FN1 interacts with TIMD4 (BioGRID) [PMID 30451988]; TK1 (IntAct/BioGRID) [PMID 19738201]; TKT (IntAct/BioGRID) [PMID 19738201]; TLE2 (BioGRID) [PMID 37689310]; TLN1 (IntAct/BioGRID) [PMID 19738201]; TLN2 (HPRD) [PMID 15174051]; TLR4 (BioGRID) [PMID 35690624]; TMED5 (BioGRID) [PMID 33961781]; TMEM115 (HPRD) [PMID 15174051]; TNC (BioGRID/HPRD) [PMID 7499434, 21349332]; TNFAIP6 (IntAct) [PMID 18042364]; TNFRSF11B (HPRD) [PMID 15799029]; TNS3 (HPRD) [PMID 15174051]; TOMM34 (BioGRID) [PMID 19738201]; TOP2A (BioGRID) [PMID 19738201]; TPM3 (IntAct/BioGRID) [PMID 19738201]; TPR (IntAct/BioGRID) [PMID 19738201]; TRAP1 (IntAct/BioGRID) [PMID 19738201]; TRAPPC11 (HPRD) [PMID 15174051]; TREH (HPRD) [PMID 15174051]; TRIB3 (BioGRID) [PMID 18276110]; TRIM28 (BioGRID) [PMID 19738201]; TRIM31 (BioGRID) [PMID 34650049]; TSC22D1 (HPRD) [PMID 15174051]; TSHR (BioGRID/HPRD) [PMID 11981027].
FN1 interacts with TTC9C (IntAct/BioGRID) [PMID 19738201]; TTLL12 (IntAct/BioGRID) [PMID 19738201]; TTN (IntAct/BioGRID/HPRD) [PMID 15174051, 23414517]; TTPAL (HPRD) [PMID 15174051]; TTR (HPRD) [PMID 15174051]; TUBA1B (BioGRID) [PMID 19738201]; TUBB (BioGRID) [PMID 19738201]; TUBB4B (IntAct/BioGRID) [PMID 19738201]; TUBB6 (IntAct/BioGRID) [PMID 19738201]; TUFM (BioGRID) [PMID 19738201]; TXNDC2 (HPRD) [PMID 15174051]; U2AF1 (IntAct/BioGRID) [PMID 19738201]; UBAP2L (BioGRID) [PMID 19738201]; UBB (BioGRID) [PMID 19738201]; UBC (BioGRID) [PMID 19738201]; UBE2L3 (IntAct/BioGRID) [PMID 19738201]; UBE2M (IntAct/BioGRID) [PMID 19738201]; UBE2N (IntAct/BioGRID) [PMID 19738201]; UBE2U (BioGRID) [PMID 33961781]; UBQLN1 (IntAct/BioGRID) [PMID 25416956]; UPF1 (BioGRID/HPRD) [PMID 15174051, 19738201]; USP15 (IntAct/BioGRID) [PMID 19738201]; USP39 (IntAct/BioGRID) [PMID 19738201]; VAMP8 (BioGRID) [PMID 19738201]; VAPA (IntAct/BioGRID) [PMID 19738201].
FN1 interacts with VARS1 (BioGRID) [PMID 19738201]; VASP (IntAct/BioGRID) [PMID 19738201]; VCL (BIND/IntAct/BioGRID) [PMID 15163412, 19738201]; VCP (BioGRID) [PMID 19738201, 35562734]; VDAC2 (BioGRID) [PMID 19738201]; VEGFA (BioGRID) [PMID 12114318]; VHL (BIND/IntAct/BioGRID/HPRD) [PMID 9651579, 9751722, 10823831, 11024059, 15060148, 17700531 and 3 more]; VIM (BioGRID) [PMID 19738201]; VIRMA (BioGRID) [PMID 29507755]; VPS26A (IntAct/BioGRID) [PMID 19738201]; VPS28 (IntAct/BioGRID) [PMID 19738201]; VPS35 (IntAct/BioGRID) [PMID 19738201]; VTN (HPRD) [PMID 12527107]; WDR5 (BioGRID) [PMID 33022573]; WDR76 (BioGRID) [PMID 31353912]; WTAP (IntAct/BioGRID) [PMID 29507755]; XPO1 (IntAct/BioGRID) [PMID 19738201]; XPO5 (BioGRID) [PMID 19738201]; XRCC5 (IntAct/BioGRID) [PMID 19738201]; XRCC6 (IntAct/BioGRID) [PMID 19738201]; YARS1 (BioGRID) [PMID 19738201]; YBX1 (IntAct/BioGRID) [PMID 19738201]; YES1 (IntAct/BioGRID) [PMID 19738201]; YTHDF2 (IntAct/BioGRID) [PMID 19738201]; YWHAB (IntAct/BioGRID) [PMID 19738201].
FN1 interacts with YWHAE (IntAct/BioGRID) [PMID 19738201]; YWHAG (IntAct/BioGRID) [PMID 19738201]; YWHAH (IntAct/BioGRID) [PMID 19738201]; YWHAQ (IntAct/BioGRID) [PMID 19738201]; YWHAZ (IntAct/BioGRID) [PMID 19738201]; ZBTB33 (HPRD) [PMID 15174051]; ZKSCAN4 (IntAct/BioGRID) [PMID 28514442, 33961781]; ZNF232 (HPRD) [PMID 15174051]; ZNF292 (HPRD) [PMID 15174051]; ZRANB1 (BioGRID) [PMID 35944360]; ZW10 (IntAct/BioGRID) [PMID 19738201]; ZYX (IntAct/BioGRID) [PMID 11423549, 19738201].
FN1 is in a complex with APOA1 (CORUM) [PMID 26586272]; APOL1 (CORUM) [PMID 26586272]; CCN3 (CORUM) [PMID 12902636]; FYN (CORUM) [PMID 12917446]; HPR (CORUM) [PMID 26586272]; IGHM (CORUM) [PMID 26586272]; ITGA2B (CORUM) [PMID 10684262]; ITGA5 (CORUM) [PMID 10684262, 12902636]; ITGB1 (CORUM) [PMID 10684262, 12902636]; ITGB3 (CORUM) [PMID 10684262]; ITGB6 (CORUM) [PMID 12917446]; TGM2 (CORUM) [PMID 10684262].